ZNF184 (zinc finger protein 184)
Homo sapiens, ChEA3, ARCHS4 co-expression library

Content: the 300 genes whose expression follows the factor's most closely across public RNA-seq samples

Co-expressed genes (300):
ZNF564, DYNLL1P4, STK38, ANKZF1, MAPRE1, PTAR1, PCMTD1P3, EEF1DP4, ZNF597, NUTF2P8, PRIMPOL, TRAV38-2DV8, RPL23AP20, SLC25A26, TARDBP, RBM48, GOLT1B, LRRC7, BBX, PPIAP30, CEP85, GMPR2, ZNF706, BANF2, LSM12P1,
TMEM248P1, RFX3, FAM197Y7, PPIAP1, RBM19, RPL21P103, DNAJA1P3, RPL9P31, RPL21P47, PEX3, ZNF286B, CEBPZ, DNAJA1P2, SEC23IP, GOPC, CDY14P, CDY23P, DCP2, RAVER2, NR2C2AP, STMN1, NARS1, PCMTD1, WASHC2A, SMARCE1P4,
DDX50, EIF4BP7, ARB2A, BLOC1S3, EIF4BP3, LACTBL1, EIF4BP2, SMG1P2, SOX11, SIAH1P1, UGT2A2, TRBV29-1, SRSF3, ARL5AP1, ADGRB3, SMARCE1, DNTTIP1, AP3B1, NUDT3, RO60, SLC25A17, HLTF, MORF4L1, APC, NUCB1,
ZNF451, ZNF24, TCF4, TP53BP1, IFITM4P, BCLAF1, LRRC40, CAND1, MGAT4B, PAK5, VRK1, CEP120, ZNF300, GRINA, MEAF6, INF2, CEP152, LRRC37B, SRP9, LSM8, CD151, OSGIN2, ZNF180, ZNF404, ANXA11,
DPYSL2, ZCCHC8, MYO1C, ZNF22, MINK1, RANBP6, ARRDC3, CDKL3, MAP3K11, MAP2, CEP170, ACADVL, TFE3, FAM117B, POLR1H, DNAJA1, RBM7, CD81, SLC19A2, CAPNS1, ZNF292, WDR47, SDF4, LRP10, THAP6,
AURKAP1, PLXNB2, CCDC138, SH3GL1, SOX4, BRWD1, MTMR6, HMGB1, CBX5, GNB2, MSH2, HNRNPDL, ZNF93, DZIP3, PGAP6, TTC3, FTH1P22, HSF2, TBC1D9B, ZNF426, MAP2K2, AP4B1, EIF4BP6, HDAC2, PPIAP3,
EIF3E, CLEC2D, PDS5B, SRSF11, GAA, OR5BR1P, GIPC1, SKIC3, CTDNEP1, PSIP1, KIF1C, BRIX1, OBI1, PGAP1, CLK1, ATP6V0C, RRBP1, VPS35, LAMP1, MRPS31P5, ZNF286A, GDPD1, FAM171B, SMC3, TUBA1A,
ERGIC1, MPPED2, PCM1, FSD1L, CNOT12, PTPRD, SUPT20H, RBBP4, CCDC14, LTBR, TCF12, SIGLEC11, VMA21, CSNK1D, RPA2, SBNO1, BARD1, FLII, BUB3, MTF2, MMS22L, BRI3, IQCC, ITGB5, INPPL1,
ACTN1, RXRA, PRKACA, UNC5D, TXNP4, PPP1R12C, CALM2, CIC, MRPL42, CDC42BPB, TMEM259, CXADR, MLLT11, ARL6IP1, WDR48, CCNT2, EPN1, CHMP4B, CNEP1R1, NREP, IGFL4, CEBPB, METTL18, ZBTB7B, GNAI2,
KIFAP3, SLC38A10, EEF1AKMT2, CCND2, MVP, WDR1, MARCHF7, NFIB, DVL1, TRIM8, EPRS1, ADD2, ZBTB41, TLN1, UBE2D4, ITPK1, KIF15, SRSF6, PRKG2, MARCHF6, PNPLA6, AKT1, G3BP2, CD5, CUEDC1,
SRSF10, NACC1, ATP5IF1, OAZ1, TIA1, GNA11, NFE2L1, NIBAN2, CEP95, KRABD5, ZYX, ZNF644, NFIA, ZC2HC1A, NCAPG, MARCKS, ZC3H7B, FAM151B, PACSIN2, JMJD1C, ZNF254, RHOC, ZFAND3, PRKCSH, CAPZB,
RPL23AP67, NCOR2, TMBIM1, RPA2P3, PLEKHM2, FAM197Y3, CENPU, USP1, ATAD5, SLC16A3, LCOR, ACVR2A, FCF1P4, MAP7D1, HDAC9, ROBO2, CYB5R3, LMF2, SKI, ZFP90, ST8SIA1, YWHAQ, CCT8, SMC2, TMPO
